Gene group: Relaxin family peptide receptors (RXFP)
Species: Homo sapiens
Database: HGNC gene groups
Identifier: HGNC group 217
Parent terms: subgroup of G protein-coupled receptors, Class A rhodopsin-like

Members (4):
- RXFP2 (relaxin family peptide receptor 2)
- RXFP1 (relaxin family peptide receptor 1)
- RXFP3 (relaxin family peptide receptor 3)
- RXFP4 (relaxin family peptide/INSL5 receptor 4)
